GO term: lipid droplet
Species: Caenorhabditis elegans
Database: Gene Ontology annotations
Description: An intracellular non-membrane-bounded organelle comprising a matrix of coalesced lipids surrounded by a phospholipid monolayer. May include associated proteins.
Identifier: GO:0005811
Synonyms: adiposome; lipid body; lipid particle
Parent terms: is a intracellular membraneless organelle
Aspect: cellular component
Evidence codes: EXP inferred from experiment; IBA biological aspect of ancestor; IDA direct assay; IEA electronic annotation; ISS sequence or structural similarity

Genes annotated directly (15):
- tmem-135 (Transmembrane protein 135 homolog): located in, IDA PMID:21151927
- F22F7.2 (Saccharopine dehydrogenase NADP binding domain-containing protein): is active in, IBA | located in, IEA
- dgat-2 (Acyltransferase): located in, IDA PMID:22927462
- F26A3.1 (Lipid droplet-associated hydrolase): is active in, IBA | located in, IEA
- atg-2 (Autophagy-related protein 2): located in, ISS; IEA
- atgl-1 (PNPLA domain-containing protein;Patatin-like phospholipase domain-containing protein atgl-1): is active in, IBA | located in, IDA PMID:20176933; EXP PMID:25202121; EXP PMID:26083785; EXP PMID:26098762; 1 more
- F11C1.4 (Lipid droplet-associated hydrolase): is active in, IBA | located in, IEA
- plin-1 (Perilipin-1 homolog): located in, EXP PMID:26025681; EXP PMID:26121959; EXP PMID:26357594; IEA
- lid-1 (AB hydrolase-1 domain-containing protein;Abhydrolase domain-containing protein lid-1): is active in, IBA | located in, IDA PMID:25202121; IEA
- psd-1 (Phosphatidylserine decarboxylase beta chain): located in, ISS
- abhd-5.2 (Abhydrolase domain-containing protein abhd-5.2): is active in, IBA | located in, EXP PMID:26083785; IEA
- acs-4 (long-chain-fatty-acid--CoA ligase): is active in, IBA | located in, IDA (part of intestinal cell; part of hypodermal cell) PMID:26121959
- F44B9.5 (Lipid droplet-regulating VLDL assembly factor AUP1 homolog): located in, ISS; IEA
- dhs-3 (Protein dhs-3): is active in, IBA | located in, IDA PMID:22493183; EXP PMID:26025681; EXP PMID:26121959; IEA
- ldp-1 (Lipid droplet localized protein): is active in, IBA | located in, EXP PMID:26025681; EXP PMID:26121959; IEA

Genes annotated directly: is active in, IBA (8):
- abhd-5.1 (Abhydrolase domain-containing protein abhd-5.1)
- acs-17 (long-chain-fatty-acid--CoA ligase)
- B0524.2 (PNPLA domain-containing protein)
- D1054.1 (PNPLA domain-containing protein)
- dhs-19 (DeHydrogenases, Short chain)
- dhs-29 (NADP-retinol dehydrogenase)
- dhs-4 (Short-chain dehydrogenase/reductase 3)
- Y50D4B.2 (Saccharopine dehydrogenase-like C-terminal domain-containing protein;Sacchrp_dh_NADP domain-containing protein)
